GO term: protein prenyltransferase activity
Species: Canis lupus familiaris
Database: Gene Ontology annotations
Description: Catalysis of the covalent addition of an isoprenoid group such as a farnesyl or geranylgeranyl group via thioether linkages to a cysteine residue in a protein.
Identifier: GO:0008318
Parent terms: is a prenyltransferase activity; is a catalytic activity, acting on a protein
Child terms with annotated genes: protein farnesyltransferase activity (1); protein geranylgeranyltransferase activity (5)
Aspect: molecular function
Evidence codes: IEA electronic annotation

Genes annotated directly: enables, IEA (6):
- A0A8I3P8V9
- FNTB (farnesyltransferase, CAAX box, beta)
- PGGT1B (protein geranylgeranyltransferase type I subunit beta)
- PTAR1 (protein prenyltransferase alpha subunit repeat containing 1)
- RABGGTA (Rab geranylgeranyltransferase subunit alpha)
- RABGGTB (Rab geranylgeranyltransferase subunit beta)
